# oligodactyly

Organism: Rattus norvegicus
Source: Rat Genome Database, Mammalian Phenotype annotations

congenital condition in which some digits or parts of digits are missing

Genes whose perturbation gives this phenotype (1):
- Cntrob (centrobin, centriole duplication and spindle assembly protein): PMID:19710508

Identifier: MP:0000565
Synonyms: hypodactyly
Parent terms: is a abnormal digit morphology
